Organism: Rattus norvegicus
Source: Gene Ontology annotations
Aspect: biological process
Evidence codes: IEA electronic annotation; ISO sequence orthology; ISS sequence or structural similarity

Genes annotated directly (8):
- Batf (basic leucine zipper ATF-like transcription factor): involved in, ISS; IEA; ISO
- Hoxb4 (homeo box B4): involved in, ISO
- Lmbr1l (limb development membrane protein 1-like): involved in, IEA; ISO
- Mllt3 (MLLT3, super elongation complex subunit): involved in, IEA; ISO
- Sfrp1 (secreted frizzled-related protein 1): involved in, ISO
- Sp7 (Sp7 transcription factor): involved in, IEA; ISO
- Tp53 (tumor protein p53): involved in, ISO
- Ufl1 (Ufm1-specific ligase 1): involved in, ISS; ISO

Genes annotated directly: acts upstream of or within, ISO (22):
- Terc (telomerase RNA component)
- Ercc2 (ERCC excision repair 2, TFIIH core complex helicase subunit)
- Fbxo21 (F-box protein 21)
- Srf (serum response factor)
- Mir99a (microRNA 99a)
- Chd2 (chromodomain helicase DNA binding protein 2)
- Mir130a (microRNA 130a)
- Mir126a (microRNA 126a)
- Mir181c (microRNA 181c)
- Mir542 (microRNA 542)
- Mir125b1 (microRNA 125b-1)
- Abcg2 (ATP binding cassette subfamily G member 2)
- Mir125b2 (microRNA 125b-2)
- Mir542-2 (microRNA mir-542-2)
- Mir193b (microRNA 193b)
- Cdk6 (cyclin-dependent kinase 6)
- Xrcc5 (X-ray repair cross complementing 5)
- Mir155 (microRNA 155)
- Tal1 (TAL bHLH transcription factor 1, erythroid differentiation factor)
- Mir542-3 (microRNA mir-542-3)
- Fancb (FA complementation group B)
- Ext1 (exostosin glycosyltransferase 1)

GO term: hematopoietic stem cell differentiation
The process in which a relatively unspecialized cell acquires specialized features of a hematopoietic stem cell. A stem cell is a cell that retains the ability to divide and proliferate throughout life to provide progenitor cells that can differentiate into specialized cells.
Identifier: GO:0060218
Synonyms: haematopoietic stem cell differentiation; haemopoietic stem cell differentiation; hemopoietic stem cell differentiation
Parent terms: is a hematopoietic progenitor cell differentiation; is a stem cell differentiation
